VTA1 (Saccharomyces cerevisiae): relations recorded in curated interaction databases

VTA1 interacts with CCR4 (BioGRID) [PMID 29158339]; IST1 (IntAct/BioGRID) [PMID 18467557]; NAB2 (BioGRID) [PMID 19840948]; VPS24 (IntAct) [PMID 28183979].